positive regulation of IRE1-mediated unfolded protein response
Macaca mulatta, Gene Ontology annotations

Any process that activates or increases the frequency, rate or extent of the IRE1-mediated unfolded protein response.

Identifier: GO:1903896
Synonyms: positive regulation of endoplasmic reticulum unfolded protein response; IRE1 signaling; positive regulation of IRE1 branch of UPR; positive regulation of UPR signaling by IRE1 stress sensor; up regulation of endoplasmic reticulum unfolded protein response; IRE1 signaling; up regulation of IRE1 branch of UPR; up regulation of IRE1-mediated unfolded protein response
Parent terms: is a positive regulation of endoplasmic reticulum unfolded protein response; is a regulation of IRE1-mediated unfolded protein response
Regulates: positively regulates IRE1-mediated unfolded protein response
Aspect: biological process
Evidence codes: IEA electronic annotation

Genes annotated directly (2):
- AGR2 (anterior gradient 2, protein disulphide isomerase family member): involved in, IEA
- TMEM33 (transmembrane protein 33): involved in, IEA
